ZNF524 (zinc finger protein 524)
Homo sapiens, ChEA3 tissue library, osteoblast

Content: genes co-expressed with the factor in samples of this tissue

Co-expressed genes (300):
OXLD1, RPS28, MRPL34, GPX1, FBXL15, SERF2, MRPL41, NICOL1, MTLN, H2AJ, RPL17, MED11, DPM3, TMEM258, APOE, DMAC1, RPS9, SSR4, JOSD2, BOLA1, NOP53, PNKD, SAT2, MOB2, RPS8,
ALKBH7, RPL18A, A1BG, UBA52, C1orf122, PHPT1, RPL13P12, RPS15, RPL13A, MRPS26, NTHL1, ZNF428, NDUFA3, TSR3, TRAPPC5, ACOT8, WDR83OS, RPL21, SMIM20, RPL38, UQCR11, NDUFC2, WDR83, AC245100.1, LAMTOR2,
TRAPPC6A, ZNF581, RPS25, TIMM13, C12orf57, MZT2B, SELENOM, MZT2A, FAM174C, HIGD2A, H2BC9, POLR2L, UQCC3, MRPL55, CYBA, ZNF771, UBXN1, RPP21, NDUFB4, EMC6, C19orf53, RAB5IF, NDUFS7, RPS17, NDUFA11,
RPL34, ZNHIT1, BOD1, EEF1D, TRMT112, RPL31, RPL27A, IFI27L2, NAA38, MRPS21, LAGE3, NDUFA2, RNASEH2C, NME3, H2BC12, MCRIP2, MIEN1, LAMTOR4, PSMB10, HCFC1R1, SEC11A, NCBP2AS2, USE1, ZNF688, RPS19,
MRPL53, RNF7, ANAPC11, H2AC25, RPLP2, RPL37A, RPS15A, MICOS13, RPL41, PTPMT1, DDT, TMEM219, HSCB, PRDX5, RPL23, TPT1, COA5, SCAND1, TPGS1, MRPL57, CHCHD5, RPL30, RPS27, NDUFB11, ZNF593,
BLVRB, CARD19, RPS2, IFI27L1, KRTCAP2, CISD3, PET100, RPP25L, NDUFAF8, FAAP20, FAU, SMIM26, TRIM7, ECI1, MRPL32, ANAPC16, GCHFR, CMC1, RPL32, FIS1, EXOSC4, SIVA1, COX7C, SOD1, RPS20,
FKBP2, SELENOH, ZSWIM7, ZNF511, LSM6, COX4I1, FLYWCH2, ADAMTS7P4, DNPH1, AC241585.1, NDUFAF3, POLR2I, PHYHD1, MRPL23, UBALD2, RINL, RPS19BP1, LKAAEAR1, RPL12, CIAO2B, TMEM14C, SRP14, CHCHD1, TMEM18, RP11-195F19.5,
RPL37, REX1BD, C16orf95, GPX4, DEF8, CNPY2, PTRHD1, GFER, ARL6IP4, TIMM17B, MVB12A, ABHD14A, HDDC3, SLX9, TMEM216, NDUFS6, RHOH, COPS9, DPPA4, COX6B1, SMIM1, ICAM4, BEX3, PPP1R35, METTL23,
MTHFS, EDF1, NDUFA13, RPS2P5, HSD11B1L, AURKAIP1, PGLS, RPS26, COX14, LAMTOR5, STX10, PFDN6, UQCC4, TMEM141, METTL26, GADD45GIP1, NDUFB10, BLOC1S1, RPS21, MPND, SHARPIN, TRIAP1, RGS10, POLR2H, ZMAT5,
SURF2, RANGRF, C1orf167, MED30, RPS29, GON7, NDUFC1, UQCC2, CFAP68, TMEM160, RPL15, COA4, RP11-452G18.2, TCEAL1, UQCR10, TMED1, ATP5ME, NENF, CZIB, ROMO1, DCXR, LSM10, AC090498.1, UQCRH, RPL11,
NDUFB8, TMEM256, UBTD1, ELOB, LSM7, UBL5, BOLA2B, FMC1, CFDP1, RPL36, HINT2, FDX2, ZNHIT2, RP4-765C7.2, CAMTA1, AIP, EXOSC1, CIAO2A, EBPL, GUK1, TOMM5, CMC4, CCDC60, ITGA2B, PYM1,
ATP5IF1, NDUFB7, COMMD6, TOMM7, ETFB, SLC2A4, SDHAF1, TMEM208, RPL10A, COX6A1, S100A3, RPL36A, MRPL14, MRPS24, BCAS1, TMEM54, MALSU1, HNRNPA1L3, TMA7, NDUFA1, POLR1D, RPS13, MRPL33, TZMP1, NEURL2
